# AFTPH

Organism: Homo sapiens
Source: miEAA, miRTarBase mature

microRNAs (9):
hsa-miR-19b-3p hsa-miR-21-5p hsa-miR-19a-3p hsa-miR-374b-5p hsa-miR-4452 hsa-miR-133a-3p hsa-miR-2278 hsa-miR-183-3p hsa-miR-181a-5p
